Phenotype: vacuolar transport: increased
Species: Saccharomyces cerevisiae S288C
Database: Saccharomyces Genome Database phenotype annotations
Description: Transport of proteins into the vacuole.

Genes whose perturbation gives this phenotype (2):
- AVT1 (Avt1p): overexpression, classical genetics, assessed amount of proline in vacuole 2 hrs after 50 mM proline addition PMID:27246536
- AVT3 (Avt3p): null, classical genetics, assessed amount of proline in vacuole 2 hrs after 50 mM proline addition PMID:27246536
